P8.ap
Caenorhabditis elegans, Alliance of Genome Resources curated wild-type expression

post-embryonic cell of pedigree P8.ap

Identifier: WBbt:0007269
Parent terms: is a post-embryonic cell

Genes expressed here (1):
- mab-5 (Homeobox protein mab-5): (Nematoda Life Stage, immunohistochemistry) PMID:8103754
